PMC8816731-41388 2021 2128 MOESM8 ESM.xlsx-TF Upregulated By SNAIL1-Unnamed 1 SNAI1
Homo sapiens, Enrichr library Rummagene transcription factors

Study: PMC8816731
Set type: gene sets mined from supplementary tables of open-access papers
Resource: https://rummagene.com/

Genes (159):
HIVEP1, ZBTB20, NR2F2, FOXK1, PCGF2, PITX2, HSF2, UBP1, SIX5, NFYA, ZNF428, HOXB7, MEIS3, KDM2A, HOXA13, MEF2D, ZNF609, AHDC1, ZNF275, FOXO4, CENPT, ZNF324B, HOXB5, ETV5, ZNF395,
ZNF773, ZFTA, FOXN3, ZNF467, KMT2B, CUX1, ZNF112, NFIX, CREB1, NFAT5, KDM5B, KDM2B, HOXA5, PHF20, GATAD2B, ZNF322, ZNF394, ZNF358, PHF21A, ARID5B, ZNF45, CREB3L2, ZKSCAN5, ZHX1, ZHX3,
MBD4, ZNF189, ZNF827, SCMH1, ZNF652, VEZF1, AIRE, ZNF32, ZNF362, ZBTB4, PURB, DLX1, SOX18, ZSCAN2, HOXB3, ZFX, YBX2, CIC, RARA, ZFHX3, SPEN, ZNF473, NPAS1, SGSM2, PBX2,
RLF, CGGBP1, ATOH8, TRAFD1, KLF12, ISL1, NFIA, PRDM10, HOXC13, MEIS2, ZNF670, TBX3, TCF12, MSX1, CHAMP1, SP4, KLF11, HOXC4, ZNF217, MAFB, MEIS3P2, RBSN, SRF, RFX7, TEAD2,
RUNX1, CSRNP2, ZNF324, SOX4, ZNF503, DMTF1, ELF1, ZNF419, LEF1, NCOA3, TCFL5, PKNOX1, SMAD5, ZNF124, ZNF532, GLIS3, SP3, ZXDA, PHF1, TGIF2, ARID3A, ZNF280C, ZNF22, ZXDB, ZBTB46,
PLAGL2, ZNF318, ZNF821, ZBTB33, SMAD3, ETS1, ZNF704, ZNF483, LHX2, HOXC9, FOXD2, ZFP90, CLOCK, AHR, HOXB8, ZNF786, ZNF451, MXD4, TSHZ1, NCOA1, ZNF136, ZNF746, NFE2L1, HBP1, NKX3-2,
RFX5, GLMP, STAT2, HMG20A, KMT2A, TRPS1, MECP2, MEIS3P1, ELF2
